Transcription factor: Cgas (cyclic GMP-AMP synthase)
Species: Mus musculus
Database: TFLink, small- and large-scale evidence

Targets (157):
1810049J17Rik, 3110070M22Rik, 4933428G20Rik, 6330409D20Rik, 8030474K03Rik, Abhd17a, Ace2, Adad1, Akt1s1, Aldoa, Alk, Ano4, Arhgef1, Armcx4, Atxn2l, Bri3, Bspry, Card10, Cdh24, Cdk19, Cfap20dc, Chrd, Cited1, Cldn34c4, Clstn2,
Cnn3, Cnot2, Coil, Ctxnd1, Cux1, Cys1, Dab1, Ddah1, Ddx4, Dgki, Dlgap1, Dmrtb1, Dpm1, Dst, Ermp1, Eva1b, Fbln1, Fbxl19, Fgd1, Fgf13, Gabbr2, Gabre, Gabrg3, Galnt13, Gars1,
Gjd2, Gm10715, Gm10717, Gm10718, Gm10719, Gm10720, Gm10721, Gm10722, Gm11168, Gm17555, Gm21738, Gramd1a, Gse1, Gsx1, Hrh3, Hs6st2, Hsf5, Idh1, Igsf3, Ikbkg, Ikzf3, Il9r, Ivl, Kansl1l, Kcng2,
Kcnj15, Kcnk6, Kcnma1, Kcnn3, Klhl38, Lonrf2, Lonrf3, Lrrc8d, Map2k4, Mas1, Mast1, Mbnl3, Me2, Mecp2, Med12l, Met, Mllt10, Msh4, Mtcl2, Nefh, Nhs, Nisch, Nrxn2, Nup210, Or2z8,
Or4k40, Otud5, Otulinl, Otx1, P3h1, Palm3, Papolb, Pdk3, Pgap4, Phyhipl, Pikfyve, Ppl, Prdm16, Prr23a1, Ptbp3, Ptgfrn, Rab1a, Rasef, Rb1cc1, Rbfox3, Rbm47, Reps2, Rhbdl1, Rnf26rt, Rpl23a,
Rps6ka3, Rtl6, Sack1b, Sdk2, Serpinb6e, Sh2b3, Sh2d3c, She, Shisa4, Sub1, Sult2b1, Suv39h1, Taf11, Taf9b, Tbl1xr1, Tmc7, Tmem267, Tom1l2, Topaz1, Ttc9, Ttyh1, Unc5c, Usp29, Vmn1r50, Vwa8,
Wmp, Wscd2, Xlr4c, Zbtb37, Zfp616, Zfx, Zmiz1
